# SP140 (SP140 nuclear body protein)

Organism: Homo sapiens
Source: DoRothEA, low-confidence levels D and E
Confidence scale: A (highest, curated) to E (lowest, predicted from motifs or co-expression)

Confidence E, positive mode of regulation (601):
ABCA7, ABI3, ACAP1, ACAT1, ACRBP, ACSL6, ADA2, ADAM28, ADAM8, ADAMDEC1, ADAMTS14, ADGRE1, ADGRG5, ADPGK, AGAP2, AIFM3, AIM2, AKNA, ALPK2, ANGPTL6, ANKRD55, ANO9, ANXA2R, AOAH, AP1S3,
APBA2, APOBEC3D, APOBEC3F, APOBEC3G, APOL1, ARAP2, ARHGAP15, ARHGAP22, ARHGAP25, ARHGAP30, ARHGAP4, ARHGAP45, ARHGAP9, ARHGDIB, ARHGEF1, ARL4C, ARMH1, ATF7IP2, ATG16L2, ATP2A3, B2M, BANK1, BCL11B, BCL2A1, BEND4,
BIN2, BLK, BTK, BTLA, BTN2A2, BTN3A1, BTN3A2, BTN3A3, C11orf21, C12orf42, C2, C5orf58, CALHM6, CAMK4, CAPZA1, CARD11, CARD16, CARMIL2, CASP1, CASP10, CASP4, CASP8, CCDC200, CCDC28B, CCDC88B,
CCDC88C, CCL19, CCL22, CCL3, CCL3L3, CCL4, CCL4L2, CCL5, CCND2, CCR2, CCR4, CCR5, CCR7, CCSER1, CD163L1, CD180, CD19, CD1C, CD2, CD200R1, CD22, CD226, CD244, CD247, CD27,
CD28, CD300A, CD300LF, CD37, CD38, CD3D, CD3E, CD3G, CD47, CD48, CD5, CD52, CD53, CD6, CD69, CD7, CD70, CD72, CD74, CD79A, CD79B, CD80, CD83, CD84, CD8A,
CD8B, CD96, CDHR1, CDKN2A, CEACAM1, CEACAM21, CELSR1, CENPK, CEP152, CERKL, CHI3L2, CIBAR2, CIITA, CIMAP1B, CLEC17A, CLEC2B, CLEC2D, CLEC4A, CLECL1, CLMB, CLNK, CMTM3, CMTM7, CNPY3, CNR2,
COL4A4, CORO1A, CORO7, CPNE5, CR2, CRLF3, CRTAM, CSF2RA, CSK, CST7, CTLA4, CTSS, CTSW, CXCL10, CXCL11, CXCL12, CXCL16, CXCL9, CXCR4, CXCR6, CXorf65, CYBA, CYFIP2, CYTH1, CYTH4,
CYTIP, DAPP1, DEF6, DENND1C, DENND2D, DERL3, DGKA, DNAH8, DNAI2, DNAJC5B, DOCK10, DOCK2, DOCK8, DTHD1, DUSP2, EAF2, EMB, EMID1, EML4, EOMES, EPSTI1, ETV7, EVI2A, EVI2B, EVL,
EXOC3L4, FAM107B, FAM20A, FAS, FCER2, FCGR2B, FCHO1, FCHSD1, FCMR, FCN1, FCRL1, FCRL2, FCRL3, FCRL5, FCRL6, FCRLA, FGD3, FKBP11, FMNL1, FOXP3, FXYD5, FYB1, GAPT, GATA3, GBP1,
GBP3, GBP5, GFI1, GGA2, GIPR, GLDC, GMFG, GNGT2, GNLY, GPR132, GPR15, GPR18, GPR183, GPR19, GPR55, GPR65, GPRIN3, GPSM3, GRAMD1B, GRAP2, GZMA, GZMB, GZMH, GZMK, GZMM,
H2AC8, H2BC26, H2BC5, HCST, HDAC10, HDC, HELB, HELLS, HLA-A, HLA-B, HLA-C, HLA-DMA, HLA-DMB, HLA-DOA, HLA-DOB, HLA-DPA1, HLA-DPB1, HLA-DQA1, HLA-DQA2, HLA-DQB1, HLA-DQB2, HLA-DRA, HLA-DRB1, HLA-DRB5, HLA-F,
HMGN1, HSH2D, HSPA6, HVCN1, ICAM3, ICOSLG, IDO1, IFI30, IFNGR2, IGLL5, IGSF6, IKZF1, IKZF3, IL10RA, IL12RB1, IL18RAP, IL21R, IL23A, IL24, IL2RB, IL2RG, IL32, IL34, IL4I1, IL7,
INPP5D, IPCEF1, IRAG2, IRF3, IRF4, IRF5, IRF7, IRF9, ISG20, ITGA4, ITGAL, ITGAX, ITGB7, ITK, ITPRIPL1, JAK3, JAML, JCHAIN, JSRP1, KBTBD8, KCNA3, KCNN4, KDM2B, KIF21B, KLHL6,
KLRB1, KLRD1, KLRG1, KLRK1, KMO, KNTC1, KYNU, LAG3, LAMP3, LAX1, LCK, LCP1, LCP2, LEF1, LGALS9, LIF, LILRB1, LIMD2, LIMK2, LMNB1, LPAR6, LPXN, LSM8, LSP1, LST1,
LTA, LTB, LTK, LY6E, LY86, LY9, LY96, MACC1, MAP4K1, MARCHF1, MATK, MCOLN2, MCTP2, MEI1, MICB, MILR1, MLKL, MMP9, MOV10, MPZL3, MS4A1, MX1, MX2, MXRA5, MYBL1,
MYO1F, MYO1G, MZB1, NAGK, NCF1, NCF4, NCKAP1L, NCR3, NECAP2, NGLY1, NIBAN3, NKG7, NLRC3, NLRC5, NME8, NOD2, NUGGC, NUP210, OAS1, OAS2, OASL, ODF2L, OLR1, ORC6, OSBPL3,
P2RX5, P2RY10, P2RY8, PABPC1L, PARP12, PARP14, PARP15, PARP8, PARVG, PATL2, PAX5, PBX4, PCNX2, PDCD1, PDE4B, PDE7A, PGGHG, PIK3CD, PIK3CG, PIK3R6, PIM2, PLA2G7, PLAAT4, PLAC8, PLCB2,
PLCG2, PLCH2, PLD4, PLXDC1, PLXNC1, PMAIP1, PNMA3, PNOC, POU2AF1, POU2F2, PRAM1, PRDM1, PRF1, PRKCQ, PSD4, PSMB8, PSMB9, PSME1, PSME2, PSTPIP1, PTGDS, PTGER4, PTPN2, PTPN22, PTPN6,
PTPN7, PTPRC, PYHIN1, RAB37, RAC2, RALGPS2, RASAL3, RASGRP1, RASGRP3, RASSF5, RBP5, RELT, RGS1, RGS10, RHBDF2, RHOH, RNASET2, RNF166, RUBCNL, RUNX2, RUNX3, S1PR5, SAMD3, SAMD9L, SAMSN1,
SASH3, SCIMP, SCML4, SEL1L3, SELL, SEMA4A, SEMA4D, SEMA7A, SEPTIN1, SEPTIN6, SERPINB9, SH2D1A, SH2D2A, SH3KBP1, SHISA8, SIDT1, SIRPG, SIT1, SKAP1, SLA2, SLAMF1, SLAMF7, SLAMF8, SLC12A3, SLC15A2,
SLC16A6, SLC17A9, SLC49A3, SLC4A8, SLFN11, SLFN12L, SNAI3, SNX20, SP110, SP140L, SPIB, SPN, SPNS3, SPOCK2, SSTR3, ST8SIA4, STAMBPL1, STAP1, STAT4, STING1, STK17A, STK4, SUSD3, SYTL1, TACC3,
TAGAP, TAP1, TAP2, TASL, TBC1D10C, TBC1D31, TBC1D32, TBX21, TCF7, TDO2, TDP1, TEC, TESPA1, TFR2, THEMIS, TIGIT, TLR10, TLR6, TLR7, TMC6, TMC8, TMEM106A, TMEM154, TMEM156, TMEM176B,
TMEM243, TMEM71, TNFAIP3, TNFAIP8, TNFRSF10A, TNFRSF13B, TNFRSF13C, TNFRSF17, TNFRSF18, TNFRSF4, TNFSF13B, TNFSF14, TNFSF9, TNR, TOP6BL, TRABD2A, TRAF3IP3, TRAF5, TREML2, TRIM14, TRIM22, TRIM59, TRPV2, TSHZ2, TSPAN32,
TTC16, TXK, UBASH3A, UBE2L6, UNC13D, VAV1, VMO1, VNN2, VPREB3, VWA5A, WAS, WDFY4, WIPF1, WNT10A, WNT10B, XAF1, ZAP70, ZBP1, ZBTB32, ZC3H12D, ZMYND15, ZNF107, ZNF217, ZNF267, ZNF683,
ZNF831
